Disease: Congenital cataract
Species: Homo sapiens
Database: DisGeNET, all sources
UMLS: C0009691
Class: Congenital Abnormality

Score 0.3 or more (17):
CRYAA, CRYBB2, CRYGD, GJA3, GJA8, MIP, CRYAB, CRYGC, CRYGS, COL4A1, LIM2, MAF, TDRD7, VIM, AGK, FYCO1, PRX

Score 0.1 to 0.3 (25):
HSF4, EPHA2, CRYBA1, LOC102724652, CRYBB1, CRYGB, GCNT2, PAX6, NHS, CRYBB3, PEX11B, BCOR, CRYGA, CYP27A1, MIPEP, PSMC3, PEX5, RAB3GAP1, NECTIN3, SMARCAL1, GEMIN4, ZRANB3, PHF6, TUBB, VIM-AS1

Score below 0.1, mostly text-mined (63):
- PITX3 (paired like homeodomain 3)
- OCRL (OCRL inositol polyphosphate-5-phosphatase)
- GALK1 (galactokinase 1)
- LSS (lanosterol synthase)
- CRYBA4 (crystallin beta A4)
- EYA1 (EYA transcriptional coactivator and phosphatase 1)
- IL2RG (interleukin 2 receptor subunit gamma)
- CRYBA2 (crystallin beta A2)
- VEGFA (vascular endothelial growth factor A)
- PXDN (peroxidasin)
- BFSP2 (beaded filament structural protein 2)
- SIPA1L3 (signal induced proliferation associated 1 like 3)
- RAB3GAP2 (RAB3 GTPase activating non-catalytic protein subunit 2)
- JAM3 (junctional adhesion molecule 3)
- ACP1 (acid phosphatase 1)
- ATF4 (activating transcription factor 4)
- ALDH7A1 (aldehyde dehydrogenase 7 family member A1)
- BFSP1 (beaded filament structural protein 1)
- BMP4 (bone morphogenetic protein 4)
- FLVCR2 (FLVCR choline and putative heme transporter 2)
- COL4A5 (collagen type IV alpha 5 chain)
- CRYBB2P1 (crystallin beta B2 pseudogene 1)
- CRYZ (crystallin zeta)
- DMD (dystrophin)
- ERN1 (endoplasmic reticulum to nucleus signaling 1)
- GPC5 (glypican 5)
- FOXE3 (forkhead box E3)
- GJB2 (gap junction protein beta 2)
- HP (haptoglobin)
- HSPA5 (heat shock protein family A (Hsp70) member 5)
- HTC2 (hypertrichosis 2 (generalized, congenital))
- IL3 (interleukin 3)
- MEIS2 (Meis homeobox 2)
- MFAP2 (microfibril associated protein 2)
- MYH9 (myosin heavy chain 9)
- OPA1 (OPA1 mitochondrial dynamin like GTPase)
- SIX6 (SIX homeobox 6)
- PTEN (phosphatase and tensin homolog)
- SORD (sorbitol dehydrogenase)
- STX3 (syntaxin 3)
- TFAP2A (transcription factor AP-2 alpha)
- TGFB1 (transforming growth factor beta 1)
- TGFB2 (transforming growth factor beta 2)
- CLRN1 (clarin 1)
- CCV (cataract, congenital, Volkmann type)
- TUBA1A (tubulin alpha 1a)
- BANF1 (barrier to autointegration nuclear assembly factor 1)
- SLC33A1 (solute carrier family 33 member 1)
- RGS6 (regulator of G protein signaling 6)
- MFN2 (mitofusin 2)
- PRG4 (proteoglycan 4)
- SPRY2 (sprouty RTK signaling antagonist 2)
- CRYL1 (crystallin lambda 1)
- INPP5K (inositol polyphosphate-5-phosphatase K)
- TMEM70 (transmembrane protein 70)
- CDK5RAP2 (CDK5 regulatory subunit associated protein 2)
- ARID1B (AT-rich interaction domain 1B)
- FRMD7 (FERM domain containing 7)
- TMEM114 (transmembrane protein 114)
- MIR182 (microRNA 182)
- MIR184 (microRNA 184)
- MIR204 (microRNA 204)
- PYURF (PIGY upstream open reading frame)
